Organism: Homo sapiens
Source: miEAA, NPInter mature

microRNAs (45):
hsa-miR-9-5p, hsa-miR-221-3p, hsa-miR-145-3p, hsa-miR-300, hsa-miR-130a-3p, hsa-miR-376b-3p, hsa-miR-106a-3p, hsa-miR-182-3p, hsa-miR-520e-3p, hsa-miR-302b-3p, hsa-miR-376a-3p, hsa-miR-520c-3p, hsa-miR-202-3p, hsa-miR-223-3p, hsa-miR-335-3p, hsa-miR-301b-3p, hsa-miR-106b-3p, hsa-miR-520d-5p, hsa-miR-302a-3p, hsa-miR-374a-3p, hsa-miR-519d-3p, hsa-miR-363-5p, hsa-miR-93-3p, hsa-miR-372-3p, hsa-miR-301a-3p,
hsa-miR-520b-3p, hsa-miR-20b-3p, hsa-miR-381-3p, hsa-miR-4295, hsa-miR-454-3p, hsa-miR-152-3p, hsa-miR-520a-5p, hsa-miR-526b-3p, hsa-miR-130b-3p, hsa-miR-5195-3p, hsa-miR-362-5p, hsa-miR-382-5p, hsa-miR-374b-3p, hsa-miR-302e, hsa-miR-19b-1-5p, hsa-miR-323a-3p, hsa-miR-370-3p, hsa-miR-373-3p, hsa-miR-3666, hsa-miR-302d-3p

microRNA set: NONHSAG003507
